mitotic telomere maintenance via semi-conservative replication
Mus musculus, Gene Ontology annotations

Any telomere maintenance via semi-conservative replication that is involved in mitotic cell cycle.

Identifier: GO:1902990
Parent terms: is a telomere maintenance via semi-conservative replication; is a mitotic cell cycle process
Aspect: biological process
Evidence codes: IDA direct assay; IGI genetic interaction; IMP mutant phenotype

Genes annotated directly (3):
- Dna2 (DNA replication helicase/nuclease 2): involved in, IMP PMID:23604072
- Rtel1 (regulator of telomere elongation helicase 1): involved in, IDA PMID:24115439
- Pcna (proliferating cell nuclear antigen): involved in, IGI with Rtel1 PMID:24115439
